Gene group: Melanin concentrating hormone receptors (MCHR)
Species: Homo sapiens
Database: HGNC gene groups
Description: Two Melanin-concentrating hormone receptors ( MCHR ) have recently been characterized: MCH-R1 and MCH-R2. These two receptors share approximately 38% homology.
Identifier: HGNC group 235
Parent terms: subgroup of Peptide receptors

Members (2):
- MCHR1 (melanin concentrating hormone receptor 1)
- MCHR2 (melanin concentrating hormone receptor 2)
